Organism: Homo sapiens
Source: Harmonizome dataset GeneRIF Biological Term Annotations
Set type: biological term
Association: gene-biological term associations from literature-supported statements describing functions of genes
Measurement: association by literature curation

Genes (53):
C4B, IDUA, MBL2, ADIPOQ, FGF1, CDKN2A, TNFRSF8, CRP, ERBB2, CYP2D6, POU5F1, PHKA2, TGFB1, CASR, MKI67, GDNF, GJB2, COMT, MC1R, PRNP, NCK1, HBA1, IFNG, ARX, SOD1,
CENPE, BMP2, NPPB, ANGPT2, RYR1, EGFR, P2RY12, AKT1, TP53, S100A9, ANGPT1, HSPB1, IL6, SLC6A4, TNFSF11, SET, BRCA1, GSTT1, TNFSF10, TNNI3, SMN1, BIRC5, GSTK1, GPX1, WT1,
ZBTB7A, SNCA, BRCA2

Gene list: procedure
An activity that produces an effect, or that is intended to alter the course of a disease in a patient or population. This is a general term that encompasses the medical, social, behavioral, and environmental acts that can have preventive, therapeutic, or palliative effects. (Experimental Factor Ontology, EFO_0002571)
